# regulation of small GTPase mediated signal transduction

Organism: Candida parapsilosis CDC317
Source: Gene Ontology annotations
Aspect: biological process
Evidence codes: IEA electronic annotation

Any process that modulates the frequency, rate or extent of small GTPase mediated signal transduction.

Genes annotated directly (1):
- TSC2 (Tsc2p): acts upstream of or within, IEA

Further genes annotated to more specific terms (14):
- BUB2 (Bub2p)
- CDC14 (phosphoprotein phosphatase)
- CDC28 (cyclin-dependent serine/threonine-protein kinase)
- CDC5 (polo kinase)
- CDC55 (protein phosphatase 2A regulatory subunit)
- CPAR2_703120 (uncharacterized protein)
- CPAR2_704020 (Arf family guanine nucleotide exchange factor)
- GEA2 (Arf family guanine nucleotide exchange factor)
- MOB1 (Mob1p)
- PDE1 (3',5'-cyclic-nucleotide phosphodiesterase PDE1)
- PDE2 (3',5'-cyclic-nucleotide phosphodiesterase)
- RTS1 (protein phosphatase 2A regulatory subunit)
- SEC7 (Arf family guanine nucleotide exchange factor)
- TPD3 (protein phosphatase 2A structural subunit)

Identifier: GO:0051056
Synonyms: regulation of small GTPase-mediated signal transduction
Parent terms: is a regulation of intracellular signal transduction
Regulates: regulates small GTPase-mediated signal transduction
Child terms with annotated genes: regulation of septation initiation signaling (9); regulation of ARF protein signal transduction (3); regulation of Ras protein signal transduction (2); positive regulation of small GTPase mediated signal transduction (4); negative regulation of small GTPase mediated signal transduction (7)
